Organism: Mus musculus (genes given as human orthologs)
Source: Harmonizome dataset MPO Gene-Phenotype Associations
Set type: phenotype
Association: gene-phenotype associations from phenotyping studies of knockout mice
Measurement: association by various assays depending on phenotype

Genes (29):
PTDSS2, UTP14C, VDR, PTGS2, LHCGR, ESR1, CYP19A1, FANCL, NPC1, CDKN2D, SIX5, AR, CHST8, FSHR, FOXO3, PCYT1B, PLK4, INHBB, INHBA, INHA, BCL2L2, GDF9, TAF4B, GPR3, ADRM1,
XPA, PSEN1, AFP, LHX9

Gene set: increased circulating follicle stimulating hormone level
higher than normal levels in the blood stream of FSH, the hormone that, in females, stimulates the graafian follicles of the ovary and assists in follicular maturation and the secretion of estradiol; in the male it stimulates the epithelium of the seminiferous tubules and is partly responsible for spermatogenesis (Mammalian Phenotype Ontology, MP_0001750)
Link: http://www.informatics.jax.org/searches/Phat.cgi?id=MP:0001750
